# PMC6786946-NIHMS1535503-supplement-3.xlsx-SAT1 2 0x-FOXM1 Genes FOXM1

Organism: Homo sapiens
Source: Enrichr library Rummagene transcription factors
Set type: gene sets mined from supplementary tables of open-access papers
Resource: https://rummagene.com/

Genes (248):
AIMP2, ANP32E, AP1G1, APOLD1, ARF6, ARHGAP11A, ARHGAP24, ARL4A, ARL6IP1, ASPH, ASPM, ASXL1, ATAD2, ATF7IP, AURKA, AURKB, BAALC, BRIP1, BTN2A1, BTN2A2, BTN2A3P, CACUL1, CALM2, CCDC85C, CCNA2,
CCNB1, CCNB2, CCNF, CCNG2, CDC20, CDC25B, CDCA2, CDCA8, CDK1, CDK19, CDKN2D, CDKN3, CENPA, CENPF, CEP192, CEP55, CFAP161, CFAP46, CHEK2, CIT, CKAP2, CKAP2L, CKAP5, CNIH4, CNOT1,
CNTRL, COL22A1, COX8A, CPPED1, DCLRE1C, DEPDC1, DEPDC1B, DHRS7B, DLGAP5, DNAJB14, DTYMK, DYNLL1, DYNLL2, DZIP3, ECT2, EIF2AK3, EIF3B, ELMO1, EMC9, ENC1, ESPL1, FAM110A, FAM111A, FAM53C, FBXL20,
FBXO5, FKBP2, FLRT2, FNBP4, FSTL1, FZR1, GAS2L3, GBA1, GNA12, GPSM2, GRK6, GTF3C5, H1-10, H2AC4, H2AC8, H2AX, H2AZ1, HJURP, HMGB2, HMMR, HNRNPA2B1, HP1BP3, HSPA13, HYLS1, IER5L,
INCENP, IP6K2, JPT1, KBTBD2, KDM4A, KIF11, KIF14, KIF18A, KIF18B, KIF20A, KIF20B, KIF23, KIF24, KIF2C, KIFC1, KLHDC4, KNSTRN, KPNA2, KPNB1, KRAS, LBR, LGALS1, LGALS3, LMNB1, LMNB2,
LSM5, MAD2L1BP, MAFB, MAFK, MED27, MEDAG, METTL13, METTL15, METTL15P1, MIDEAS, MIS18BP1, MKI67, MTCL2, MTMR14, MXD3, MZT1, NAV2, NCAPD2, NCAPH, NEK2, NEURL1B, NFYB, NLGN1, NUCKS1, NUF2,
NUP98, NUSAP1, ODF2, OSER1, PAK4, PARPBP, PCNT, PDK2, PGP, PHF19, PI4K2A, PIF1, PIM1, PIM3, PIMREG, PKD1, PLA2G15, PLK1, POLG, PPM1B, PPP1R10, PRC1, PTGR3, PTMS, PTPRJ,
PTTG1, PTTG2, PTTG3P, QSER1, RAB8A, RACGAP1, RAP2A, RBBP5, RCCD1, REEP4, RFWD3, RHOQ, RND1, RNF26, RNFT2, RRM2, SACK1D, SCLT1, SEMA4B, SETD6, SF3B3, SFPQ, SGO1, SKA2, SMAD3,
SMAD6, SNIP1, SNTB1, SNX5, SPAG5, SPC25, SPTB, SRSF5, SS18, STK11, STK17B, SUN2, SVIL, TACO1, TAF5, TAF8, TATDN1, TGIF1, TIPE1, TMBIM6, TMEM129, TMPO, TNK2, TOP2A, TPX2,
TRIM59, TROAP, TSPYL2, TTF2, TTK, TUBA1C, TUBB2A, TUBB4B, TXNIP, UBALD2, UBE2C, UBE2S, UBXN11, UCP2, USP13, USP19, WARS2, WBP1, WDPCP, WEE1, ZBTB5, ZMYND8, ZNF507

Study: PMC6786946
